Organism: Saccharomyces cerevisiae S288C
Source: Gene Ontology annotations
Aspect: molecular function
Evidence codes: IBA biological aspect of ancestor; IEA electronic annotation

Genes annotated directly (1):
- MXR1 (peptide-methionine-S-sulfoxide reductase): enables, IBA; IEA

GO term: L-methionine (S)-S-oxide reductase activity
Catalysis of the reaction: [thioredoxin]-disulfide + L-methionine + H2O = L-methionine (S)-S-oxide + [thioredoxin]-dithiol.
Identifier: GO:0033744
Synonyms: methionine-S-oxide reductase activity
Parent terms: is a oxidoreductase activity, acting on a sulfur group of donors, disulfide as acceptor
